# Wnt signalosome

Organism: Canis lupus familiaris
Source: Gene Ontology annotations
Aspect: cellular component
Evidence codes: IBA biological aspect of ancestor; IEA electronic annotation

A multiprotein protein complex containing membrane-localized Wnt receptors and cytosolic protein complexes, which is capable of transmitting the Wnt signal. Contains at least a Wnt protein, LRP5 or LRP6, a member of the Frizzled (Fz) family, Axin and and a Dishevelled (DVL) protein.

Genes annotated directly (1):
- ADGRA2 (adhesion G protein-coupled receptor A2): part of, IBA; IEA

Genes annotated directly: part of, IEA (7):
- CTNNB1 (catenin beta 1)
- LRP6 (LDL receptor related protein 6)
- GSK3B (glycogen synthase kinase 3 beta)
- AXIN1 (axin 1)
- LRRK2 (leucine rich repeat kinase 2)
- RECK (reversion inducing cysteine rich protein with kazal motifs)
- DVL1 (dishevelled segment polarity protein 1)

Identifier: GO:1990909
Synonyms: LRP5/6 signalosome; Wnt signalosome complex; Wnt-LRP5/6 signalosome
Parent terms: is a protein-containing complex
